Organism: Homo sapiens
Source: GenCC gene-disease validity submissions

Genes (1):
- CAV1 (caveolin 1): moderate (autosomal dominant, Ambry Genetics); definitive (autosomal recessive, ClinGen) PMID:11739396 PMID:12660144; moderate (autosomal recessive, G2P) PMID:11739396 PMID:18211975; supportive (autosomal recessive, Orphanet) PMID:18211975

Disease: congenital generalized lipodystrophy type 3
Identifier: MONDO:0012923
